Organism: Aspergillus nidulans FGSC A4
Source: Gene Ontology annotations
Aspect: biological process
Evidence codes: IEA electronic annotation

Genes annotated directly (1):
- atg1 (serine/threonine protein kinase ATG1): involved in, IEA

GO term: cellular response to potassium ion starvation
Any process that results in a change in state or activity of a cell (in terms of movement, secretion, enzyme production, gene expression, etc.) as a result of deprivation of potassium ions.
Identifier: GO:0051365
Synonyms: cellular response to K+ ion deprivation; cellular response to K+ ion starvation; cellular response to potassium ion deprivation; cellular response to potassium starvation
Parent terms: is a cellular response to starvation
